# mir30b

Organism: Homo sapiens
Source: Harmonizome dataset GeneRIF Biological Term Annotations
Set type: biological term
Association: gene-biological term associations from literature-supported statements describing functions of genes
Measurement: association by literature curation

Genes (8):
DLL4 ESR1 MIR26A1 MIR30A MIR30B MIR30C1 MIR30D MIRLET7B
